GRHL2 (grainyhead like transcription factor 2)
Homo sapiens, ChEA3 tissue library, pancreas

Content: genes co-expressed with the factor in samples of this tissue

Co-expressed genes (300):
DTX4, ESRP1, ANXA3, TMEM139, LASP1, MAL2, MPZL2, PLEKHA7, SLC44A2, GPR87, TRIM16, ACSF2, RBMS2, STYK1, IQANK1, F3, TSPAN14, VGLL1, CTNND1, EPHA1, EZR, NHSL3, SCEL, ANO1, LIPM,
C1orf116, CAPN1, SHANK2, HNRNPA1P33, ARHGAP23, MBOAT1, KRT19, KRT7, MDFI, ADGRF1, EPN3, C6orf132, FGFBP1, OVOL1, P2RY2, ZNF311, SPTLC2, KLF5, DCBLD2, B3GNT3, INAVA, LPAR1, GALNT5, OR7E91P, ADGRF4,
GALNT12, S100A16, WWC1, TRAF4, DUSP4, TMEM92, ESRP2, FBXW10B, ITGA6, ANKS6, ELOVL6, C6orf15, IFNWP19, PCSK9, DLST, AC013268.3, NIPAL1, LRATD2, LRRC8A, OSBPL3, RP11-486B10.4, GSDMC, AJUBA, ITPRID2, SLC45A3,
SEPTIN8, CDH3, SLC2A10, MGAT3, DHRS9, PRR15, PKP2, LAD1, TNFRSF21, ACSS2, TGFA, CXorf49, CXorf49B, MN1, AQP2, NYNRIN, TTC7A, KRT78, RAB25, CCDC85C, PRSS16, QSOX1, KRT8, DLG3, OR8R1P,
KRT18, B4GALT5, F11R, S100P, ZDHHC3, CDS1, GJB4, MPRIP, DOCK9, CALB1, ATP11A, SHROOM3, KRT19P3, ANXA2, ZBED2, BCAT1, BMAL2, FLII, RP11-989E6.13, MACC1, SCNN1A, LPCAT2, CGN, MYOF, BIK,
OR7E4P, INPP4B, ABHD17C, CCDC9B, DSG2, DTX2, ADAM8, CRYBG2, SPDEF, TNFRSF10A, CANT1, EPHB2, MYO19, BDNF, LIG1, FAM111A, NTN4, FERMT1, SLC52A3, RBBP8NL, RCC2, ERBB3, CDH24, MYEOV, RARG,
LINC03040, PROM2, SOX13, MEAK7, GPR39, PRSS22, SPINT1, RP11-1166P10.1, MORC2, IL36RN, PTPRR, ARHGEF19, ST6GALNAC1, HCG4B, TEAD3, BCL2L1, SH2D4A, CTSH, CCND1, ITPK1, GALNT10, KLHDC7A, UNC13D, PTBP1P, SACK1H,
CLDN1, TES, ADAM15, TINAGL1, FLNB, CTDSPL, ATF6B, ST14, LIMK1, IL1RN, PLEK2, VANGL1, TGM2, RP11-64D22.5, SMCO2, FAM110C, TANC1, BLCAP, PTK6, PHACTR3, CCDC120, ALDH1A3, LAMB1, ITGBL1, ALDH3B1,
NAPRT, ZDHHC5, PTGES, MROH6, SFXN3, CARD11, HDAC7, SOWAHB, GRB7, C1QTNF6, EPS8L2, PTHLH, LRRC61, CAV2, C13orf42, RP11-281P11.1, MAP3K9, AGRN, JUP, FOXQ1, MUC1, ANKRD22, FAHD2P1, NUP62, ITGB6,
IL1RAPL2, CCRL2, TNS4, KRT8P18, FRRS1, DUSP10, RP11-1223D19.5, SDR16C5, EPB41L1, ADAM9, TET3, STS, SLC6A14, AKT1, PCDH1, MICALL1, ADCY6, KRT19P1, FEZF1, SLC20A2, TJP2, TTC9, ERBB2, MYRF, PRAG1,
CTC-518B2.8, FST, UPK2, EHD4, RHOD, LRRK1, GJB3, LIPH, ZHX2, SLC39A11, PTTG1IP, LY6E, PRSS8, ARHGEF18, RP11-456N14.6, GALNT3, CRABP2, PTPRU, KRT4, GIPC1, RP11-159J3.1, KIAA1671, SH3BP1, ZNF512B, TAF4,
SEMA4A, GATA3, SPTAN1, KIF13B, METRNL, ATXN7L3, MT-CO1, PLEKHG6, SLC43A3, LAMA3, AC112229.1, JDP2, PLAAT2, CNOT12, RNF31, PLCB3, SH2D3A, TTLL4, PARP4, SLC37A1, LINC00431, PLEKHG3, SERINC2, CYTH2, IQGAP3
